# MEIS1 26253404 ChIP-Seq OPTIC CUPS Mouse

Organism: Mus musculus
Source: Enrichr library ChEA 2022
Set type: target genes near binding peaks of a transcription factor in ChIP experiments
Resource: https://maayanlab.cloud/chea3/

Genes (1461):
Agr3, Rtf1, Nhlrc2, Clcn2, Actc1, Gdpd4, Xbp1, Traf2, Mtap, Wdr75, Rab38, Srfbp1, Laptm4b, Kcnh7, Mtmr7, Klf14, Col12a1, C1ql3, Ankrd6, Mon2, Plekha8, Mapkap1, Sema6d, Rxrg, Tsc22d2,
Nup98, Ak5, Col9a1, Adcyap1, Sox2, Slc17a4, Skil, Syt7, Bhlhe22, Smarcd2, Yipf1, Galnt5, Tnfaip8l3, Ipo9, Nagk, Ly75, Nfkb1, Myo6, Sik2, Zeb2, Dapk1, Asnsd1, Zmynd11, Gulp1, Casd1,
Tex14, Oca2, Paqr3, Dck, Mtif3, Dync1h1, Glipr1l2, Atl2, Appl1, Spop, Atad2b, Sema3e, Luzp2, Ferd3l, Myt1l, Ptprd, Btbd9, Srebf2, Nphp4, Sox11, Rnf150, Phactr1, Hlcs, Snai2, Ctnna2,
Slit2, Atxn10, Pax8, Numa1, Ankrd1, Mboat1, Plekha1, Lgi1, Mical2, Ubr2, Rwdd2a, Myh2, Slitrk6, Dusp6, Pcdh9, Vcan, Nrsn1, Slc16a6, Tmem233, Tm9sf3, Ctbp2, Clvs1, Slc9a9, Bmpr1b, Msx2,
Zfhx4, Pkdcc, Adcy2, Znrf2, Hgf, Trip13, Cmc1, Erlin2, Cdk1, Nr1h4, Atg2b, Sdr9c7, Ccdc34, Aipl1, Elovl7, Ano3, Adra2a, Atp6v1e2, Tekt1, Myog, Lgr5, Gle1, Hmbox1, Plce1, Musk,
Efcab5, Pou4f1, Luzp1, St6galnac3, Sele, Rad51, Unc5c, Glb1l2, Noc3l, Ankib1, Lrfn2, Immp2l, Emx2, Bag3, Slc15a5, Rims1, Dio2, Wfikkn2, Chrd, Pou2f1, Atoh1, Ccdc25, Alox5ap, Npnt, Nr1i2,
Gprc5b, Tbata, Crispld1, Psd4, Pygl, Aurkc, Stard13, Pten, Nrg3, Ctse, Actr3b, Barx2, Tmem11, Ccdc7a, Agps, Rsl24d1, Eif4e, Ddr1, Pld5, Ppp4r4, St8sia6, Mkks, Rabif, Klhdc8a, Apba2,
Dlgap1, Pif1, Igfbp7, Lipg, B3galt1, Nek7, Frmd5, Gpr156, Heca, Fam135a, Cdadc1, Nr3c1, Cfap184, Baz1b, Rorb, Ggnbp2, Mtmr9, Cetn1, Ccl1, Rnf7, Sema3f, Hrh1, Lmbr1, Vps39, Slc25a2,
Plrg1, Npsr1, Gtsf1l, Il31ra, Ngdn, Tmem196, Srgap2, Nrg4, Apc, Thg1l, Tuba1a, Abca6, Alpk1, Pou5f2, Etaa1, Rin2, Slc35d3, Mdk, Acacb, Bmp2k, Naa38, Cmas, Gpr155, Scml4, Crb2,
Tank, Dgkz, Psap, Tmem132e, Egflam, Ptpro, Tmpo, Sprr2b, Sez6l, Msl2, Stx11, Wwc2, Bet1, Smad5, Rasa2, Gap43, Tex15, Wif1, Fbxl5, Ablim1, Filip1l, Ezr, Malt1, Baiap2l1, Abca5,
Abcg2, Dct, Slc38a10, Hibch, Tbl2, Cdk12, Wfdc1, Eml1, Cmtm7, Ptchd3, Eri3, Slc25a26, Ppp2r1a, Cdc50a, Cd9, Cabyr, Tnfsf18, Dazl, Lpgat1, Gas2l3, Lhcgr, Rtp4, Plbd1, Slc7a8, Rnf11,
Mtmr3, Rgs20, Vac14, Ahcyl2, Atxn7, Pde5a, Lmo2, Ctnnd2, Ppp2r5a, Csmd1, Strn, Synpr, Hat1, Ptprc, Pgd, Slco3a1, Edn2, Pcmtd1, Tshr, Ppp1r12c, Panx3, Atp11b, L3mbtl4, Gad1, Rest,
Hspa8, Snrpb2, Pde11a, Nid1, Fam20b, Tns4, Dhrs9, Alkbh5, Cdc16, Dpysl3, Btbd3, Tbc1d20, Pdcl2, Spin4, Tcf23, Pax6, Rab2a, Ptpn12, Cyld, Ckmt2, Alg11, Arhgef6, Enc1, Layn, Hsd17b4,
Wipi1, Tmem86a, Fgf10, Cdh3, Pdia5, Mvd, Mboat2, Rap1a, Slfn14, Tmprss2, Rock1, Kcnc2, Sfxn2, Pawr, Fnbp1, Cnot2, Rin3, Tnpo3, Top1mt, Zswim2, Exoc6b, Sertad4, Lmo1, Bbx, Vash2,
Gpx6, Gpx7, Zp2, Trim35, Stx8, Kcnma1, Dlx3, Sp140, Bend4, Cand1, Dmap1, Nde1, Pde1a, Azi2, Farp1, Capzb, Arf6, Jph3, Sfpq, Chmp2b, C8a, Ttk, Gstcd, Nmnat3, Bank1, Fabp1,
Qrsl1, Tspyl2, Etv5, Gfi1, Ccdc18, Bend3, Psma4, Klf5, Exoc1, Dynlrb2, Emilin3, Robo1, Phlpp1, Gtf2f2, Zc3h4, Cacna1e, Commd8, Foxo1, Plekhm3, Larp6, Tnnt2, Mtus1, Upp1, Cdkn3, Gng10,
Lin7a, Samsn1, Pcsk2, Trim52, Atp8a2, Rere, Hpse2, Ppp1cb, Cabp7, Sohlh2, Bche, Gapvd1, Dnajb9, Braf, Ccnh, Jag1, Dlg5, Ldhal6b, Popdc2, Ms4a5, Atp13a5, Necab1, Cntln, Bbs4, Slc4a4,
Elf2, Trim13, Lekr1, Ppm1l, Cd96, Ttc33, Psma1, Fgf9, Myo18b, Stk32a, Mynn, Cryaa, Neil2, Fbxo38, Megf9, Cntn1, Ext1, Vsx2, Tcf7l2, Npffr2, Nps, Slc22a16, Prrc1, Ryk, Frmd4a,
Nlgn1, Peg10, Pdxdc1, Ccnb3, Armc2, Asb7, Prox1, Trdmt1, Tra2b, Dctn6, Jak1, Twsg1, Zmat5, Mbnl2, Tmem175, Hunk, Dpyd, Sox9, Gab2, Dock5, Kctd4, Chmp5, Jph4, Itga11, Hebp2,
Actn1, Mrc1, Galnt10, Mybphl, Akap13, Rpl26, Zranb2, Mfsd6, Acss2, Atic, Shisa3, Cast, Rictor, Aldh1a1, Postn, Fam169a, Ndufs4, Lrrc8c, Kcnn2, Dicer1, Narf, Tox, Myo10, Olfm4, Dnajc24,
Pole4, Arrdc4, Ankrd48, Six6, Robo2, Cachd1, Leo1, Utrn, Angpt2, Gpr75, Clrn1, Ap1m1, Spaca1, Lrrc49, Twist2, Snx7, Ctla4, F2rl3, Msln, Spcs2, Epha5, Tram1l1, Rasgrp3, Fancf, Gng2,
Cdnf, Foxd3, Arhgap20, Fmo4, Sbk2, Psmd6, Birc2, Taf9b, Zmat4, Cd46, Chchd3, Trpa1, Fadd, Fezf2, Apbb2, Snx17, Erbb4, Taok2, Cand2, Kcnmb2, Lrriq3, Cul1, Tmem67, Tmem143, Eid1,
Gpr135, Bid, Kcnn3, Neurod1, Epha7, Atp6v0d1, Maml3, Neb, Mfap3l, Cpvl, Arhgap32, Kif5b, Mpzl1, Npbwr1, Dtl, Dtna, Med1, Limk2, Cyyr1, Myzap, Tmem87b, Mal2, Tspan8, Tiam2, Rps17,
Mcfd2, Cldn23, Dnm3, Triml2, Nipbl, Tacc2, Mical3, Grb10, Mab21l2, Nr2e1, Thumpd2, Tbx18, Tspan5, Lrrtm2, Foxo3, Glp1r, Dst, Ralgps2, Spty2d1, Tspyl1, Aftph, Bin1, Osbpl8, Tbc1d23, B3gnt7,
Etv4, Pard3, Otog, Fermt1, Iqch, Add3, Pds5b, Depdc1b, Dpcd, Hpca, Sipa1l3, Lig4, Prss23, Ankrd44, Scn3a, Phf12, Tnfsf8, Tlr8, Cthrc1, Msra, Smc3, Mmab, Rap2a, Eef1e1, Sema3a,
Ica1, Myo5a, Casz1, Tspan12, Btbd16, Vash1, Klhdc7a, Phip, Snrnp40, Idh1, Lrp5, Ubash3b, Cd38, Pcbd1, Ltbp1, Ptgdr, Habp4, Gpd2, Zranb1, Glo1, Fxr1, Cep76, Ipp, Myoz2, Chd2,
Six3, Ubiad1, Cplx2, Igfbp2, Akirin1, Cntn2, Vopp1, Nbea, Lyrm1, Isl1, Cox6c, Cnot4, Hes1, Epgn, Commd10, Mlf1, Rap1gap, Camk1d, Ugt3a1, Pde7b, Shisa6, Trank1, Plekhg3, Asb18, Pdzd8,
Scara3, Myom2, Dhx35, Srxn1, Alms1, Nr2c1, Ddi2, Arid1a, Mmp16, Lce3c, Ebf1, Pogz, Cdh1, Phactr4, Xrn1, Gad2, Wnt1, Ak2, Gem, Aff1, Cds2, Lpar3, Klhl24, Lrrc1, Ppif,
Aldh1l1, Vps37b, Xkr9, Whrn, Cyp2e1, Npr3, Esyt3, Neurog2, Tbx3, Lcor, Ptafr, Loxl2, Sdk2, Derl1, Six1, Cdk13, Crb1, Endod1, Cox10, Dnajb8, Myb, Cpsf6, Slc16a9, Spryd4, Hyou1,
Srpk2, Itga9, Gfod1, Chn1, Slc30a5, Timm44, Kcnd3, Spink14, Kdr, Slc8a1, Nfe2l3, Msx1, Etnk1, Adam23, Sorbs2, Uggt2, Cdh17, Syt16, Nrg2, Hsf2bp, Mcm3, Tnk1, Wls, Abat, Slc43a2,
Fancb, Pde12, Sntn, Alk, Stxbp6, Il23r, Itfg1, Dlat, Invs, Raly, Zdhhc17, Fam76b, Itgb8, En1, Prmt3, Sorbs3, Art4, Ush2a, Crk, Mkln1, Aldh1a2, Fam185a, Tbx15, Ireb2, Trio,
Med13l, Me3, Nme4, Nap1l5, Haus8, Perp, Tmprss11d, Usp9x, Kcnj3, Il19, Rif1, Traf6, Wdhd1, Myo7a, Adra1a, Slc7a11, Slc6a17, Rag2, Clec3a, Abcb5, Znhit6, Pcdhb1, Xpr1, Ccdc54, Coch,
Akt2, Dock4, Epm2a, Fndc3a, Sepsecs, Sla, Gpm6a, Tecrl, Tpp2, Col1a2, Tspan3, Syt10, Arhgap12, Nfatc1, Aldh1a3, Syt1, Rbm33, Rai14, Fgl1, Haus3, Mki67, Lgsn, Prdx5, Htr1f, Bckdhb, Mef2c,
Mrpl19, Bcas3, Maml2, Plcg1, Porcn, Sdccag8, Sra1, Hnrnpd, Cdk18, Ptgfr, Lysmd4, Gnpda2, Pip, Vgll3, Rabep1, St3gal1, Mrps10, Adora3, Popdc3, Mapre1, Tnfaip8, Crygs, Cplx3, Dmrt3, Rgs8,
Rbm19, Vim, Foxp1, Cxcl14, Thumpd3, Syt6, Erap1, Ercc8, Nfil3, Llgl1, Chst9, Atrnl1, Ttll11, Slc35f2, Tmem171, Klhl8, Ankrd10, Il5ra, Col19a1, Trim33, Snap91, Tnfaip3, Nfkbia, Arhgap15, Rapgef6,
Nat2, Enpp3, Unc13b, Slc19a2, Itpripl1, S1pr3, Gpr180, Odf2l, Krtap5-3, Eif2s2, Kctd12, Gpa33, Kctd6, Arl5a, Rpe, Rsl1d1, Fgd3, Slc1a3, Mapk8ip3, Atxn1, Oaz3, Fam13a, Cdyl, Htr4, Asrgl1,
Mthfd1l, Hipk2, Irx5, Nell2, Myrip, Atg10, Ikzf3, Etv3, Oxtr, Picalm, Dact1, Mks1, St6gal2, Ide, Fam117b, Plekhg1, Barhl1, Lman1, Cxcr4, Traf3ip2, Slc27a6, Inpp4b, Flrt3, Dkk1, Psmb2,
Baz2b, Rims2, Sdc2, Lgals12, Fam168a, Mrap2, Lhfpl2, Dnajc27, Uggt1, Tshz1, Ccl22, Diras2, Epha4, Med12l, Asf1a, Galnt7, Peli2, Pde10a, Ppp3cc, Vgll4, Snrk, Prex1, Sh3rf1, Trim24, Zbtb38,
Nrip1, Slc34a2, Rbm11, Dhx15, Prkag2, Gsto2, Wdr93, Sec22a, Mtss1, Rbp1, Ddc, Msrb3, Rasgrf1, Stt3b, Irs1, Magi3, Ntsr1, Tmprss11e, Mylk, Mep1b, Rab35, Lix1, Emb, Neil3, Taf3,
Ky, F5, Ghr, Cpm, Cwh43, Cimap1c, Foxi3, Smad2, Pafah1b1, Pnpt1, Aplnr, Pkia, Socs6, Dgki, Cntf, Nsd1, Agbl4, Barhl2, Klhl35, Fam193a, Tjp1, Phc3, Lrrtm1, Rpa1, Skap2,
Kremen1, Efemp1, Dpp6, Cebpg, Fez1, Trim56, Atp6v1e1, Hmx1, Hoxb1, Gns, Eif2b3, Kif24, Mid1, Abca4, Mab21l1, Vps13a, Reln, Lyzl1, Kif2c, Nrp1, Cacnb2, Dsg3, Fzd5, Ccng2, Prl,
Nlk, Ermn, Fzd3, Pfdn1, Klhdc2, Tmem174, Rbpms, Ripk2, Pax3, Ric8b, Klhl5, Cdkn2b, Pex3, Cnot10, Loxhd1, Slc1a1, Efnb2, Cpz, Acsm4, Tmem229a, Adamts20, Hoxd11, Htr5a, Rbm27, Plg,
Slc6a2, Ccbe1, Cul3, Pln, Tnfsf11, Bcl2l1, Kcnb2, Hnrnpm, Mbnl1, Il3, Rgl1, Thsd7a, Gabrp, Ubr4, Cd83, Pim1, Mpped2, Rpl7, Scg2, Scarb1, Yap1, Rplp1, Wdr19, Tbx20, Otx1,
Pipox, Daam1, Tspo2, Plch1, Sall1, Vwa5a, Dnmt3b, Igf1, Lyst, Pctp, Foxb1, Dcx, Ada, Lpcat2, Ncam2, Angpt1, Lmo3, Nav3, Frem2, Ptpru, Epc2, Unc13c, Cacnb4, Grp, Meis1,
Tom1l2, Slc16a10, Cldn1, Bbs10, Rab10, Nek8, Esco1, Dip2b, Pcdha1, Sntb1, Dnttip2, Sec16b, Ipo11, Ywhaz, Dsc3, Lyplal1, Angel2, Ccdc8, Syne1, Rpusd4, Rtbdn, Cd164, Btf3l4, Scfd2, Gas7,
Cdh20, Gls, Actr2, Kdm3a, Fam171b, Cenpf, Fign, Tbc1d19, Neurod4, Tmcc3, Gcnt3, Pink1, Carf, Napb, Sec63, Adcy10, Gins2, Krr1, Nuak1, Slc23a2, Tectb, Podn, Atp2c1, Adamts1, Adamts5, Pgm2l1,
Vax1, Tacr1, Npas3, Tmprss5, Map3k7, Epb41l2, Slc25a4, Smyd2, Mad2l1, Dad1, Fbn2, Nhsl1, Smad7, Sox8, Pcdh8, Rdh10, Spink13, Uspl1, Slc13a1, Slit1, Sgk3, Tmtc2, Ier3ip1, Zbtb44, Clmn,
Prss2, Prickle2, Tob2, Osbpl6, Bfsp2, Sack1f, Adamts9, Cnga3, Insm1, Stat1, Phlda1, Krtap4-6, Ints10, Slc39a10, Fnbp1l, Usp39, Cst3, Arid3a, Lifr, Fxn, Dytn, Dpy19l2, Ift57, Mitf, Chrnb4,
Sema4d, Pdzrn3, Myom1, Ehhadh, Tyk2, Stk31, Cacna2d1, Gtf2b, Gcc2, Plxna4, Wdr26, Osbpl10, Ppp3r2, Cdon, Fbxl7, Pik3c2a, Rpl31, Igfbp5, Cntn5, St6galnac5, Slc37a4, Baz2a, Sh3glb1, Man1a2, Rfx3,
Vstm2l, Dnmbp, Trpm1, Slc26a4, Med7, Cux2, Flrt2, Tmprss11a, Tle4, Gpr151, Alox15, Gbf1, Sacm1l, Htr3b, Ccdc30, Zscan20, Nmt1, Ppp1r2, Ap1s2, Foxi2, Ppfia2, Gli3, B4galnt3, Bcl2l13, Pum2,
Kcna10, Cab39, Fbxo11, Dkk3, Exoc6, Suclg2, Cbr4, Syne2, Ctnnal1, Rad51ap2, Lrch3, Arl4c, Pam, Fryl, Hmgcll1, Sap30l, Pdcd4, Pdgfa, Serpina12, Mgat4c, Tmem115, Rassf6, Mpeg1, Adi1, Bnc2,
Magi2, Ryr3, Mmadhc, Col28a1, Hmgxb4, Sox5, Fbn1, Golph3l, Arg1, Rgs6, Aspn, Itgb7, Dok6, Pkhd1, Pdk1, Elovl3, Osmr, Nedd4l, Gnas, Sun3, Dapl1, Ptprk, Dach1, Rasgef1b, Matn3,
Tec, Vat1l, Fshb, Ifit1, Frmd4b, Adam18, Dbx1, Atl1, Sv2c, Schip1, Glrx2, Shq1, Mastl, Egfr, Pgk1, Nek6, Ccdc158, Nfat5, Cryz, C1d, Dars2, Fras1, Cap1, Cpap, Dspp,
Cops8, Atf7ip, Golt1a, Slitrk1, Flnb, Usp9y, Gbp2b, Ankle2, Prdm6, Hspa13, Sh3bgrl2, Alcam, Rbm14, Pcsk5, Cyp24a1, Shisa2, Gnrh1, Morc3, Parm1, Wdsub1, Gtf3c3, Casp12, Pde1c, Cfl2, Mpdz,
Tbc1d9, Prdm1, Asb17, Gstt1, Tle3, Wdr35, St3gal5, Ing4, Sim1, Rasef, Pofut2, Slc6a1, Pcmtd2, Cdkn2a, Mbd6, Pdlim5, Sall3, Tdrd3, Mreg, Ate1, Cdkn2d, Cdk14, Sp8, Apoh, Mepe,
Upb1, Rgr, Sstr2, Akap6, Cux1, Osbpl2, Zbtb24, Hsfy2, Zc3h8, Slco2b1, Impg2, Spire1, Foxred2, Cyp1a2, Clasp2, Rhobtb3, Sema5b, Lrp2bp, Ppp2r2a, Nup210, Fbxo43, Il17d, Runx1t1, Zmynd12, Rerg,
Tnfrsf11b, Hfm1, Fbxo33, Ryr2, Pds5a, Dcun1d4, Tmem44, Sav1, Gpc1, Pla2g10, Naa20, Cfdp1, Dennd1a, Alad, Nus1, Bcar1, Pik3r3, Nrp2, Mblac2, Samhd1, Dhx8, Slc22a15, Meis2, Sytl3, Fgd4,
Sh3pxd2a, Fam174a, Chrm1, Armc1, Smox, Lpxn, Adck1, Setdb2, Izumo1, Swap70, Tle1, Ccdc85a, Arsb, Zfpm1, Rusc2, Pcbd2, Lypd2, Gpr26, Unc79, Vma22, Ralbp1, Cxcl13, Rfx5, Nedd9, Rbbp6,
Caly, Rab12, Scn9a, Enpep, Ndufb6, Ccdc32, Fbxl22, Grk5

Study: PMID:26253404
